# migraine

Organism: Rattus norvegicus
Source: Rat Genome Database disease ontology annotations
Evidence codes: IEP expression pattern; IMP mutant phenotype; ISO sequence orthology

A brain disease that is characterized by moderate to severe headaches, nausea, extreme sensitivity to light and sound and intense unilaterial throbbing or pulsing.

Genes annotated directly (72):
- Abcg8 (ATP binding cassette subfamily G member 8): ISO from ClinVar PMID:11099417
- Actg1 (actin, gamma 1): ISO from ClinVar PMID:25741868
- Acvrl1 (activin A receptor like type 1): ISO from ClinVar PMID:10767348
- Alpl (alkaline phosphatase, biomineralization associated): ISO from ClinVar PMID:25741868
- Arid1a (AT-rich interaction domain 1A): ISO from ClinVar PMID:25741868
- Atp1a2 (ATPase Na+/K+ transporting subunit alpha 2): ISO from ClinVar PMID:16344534
- Atrx (ATRX, chromatin remodeler): ISO from ClinVar PMID:23352163
- Cacna1a (calcium voltage-gated channel subunit alpha1 A): ISO from ClinVar PMID:10024348; ISO PMID:24108129
- Calca (calcitonin-related polypeptide alpha): ISO from CTD PMID:12574409; ISO PMID:20959432 | treatment, IEP PMID:32522232
- Calcb (calcitonin-related polypeptide, beta): ISO from CTD PMID:35115687
- Cd40lg (CD40 ligand): ISO PMID:21331754
- Chd7 (chromodomain helicase DNA binding protein 7): ISO from ClinVar PMID:16400610
- Clcn1 (chloride voltage-gated channel 1): ISO from ClinVar PMID:10737121
- Cryba1 (crystallin, beta A1): ISO from ClinVar PMID:11006214
- Ctc1 (CST telomere replication complex component 1): ISO from ClinVar PMID:22267198
- Dnah1 (dynein, axonemal, heavy chain 1): ISO from ClinVar PMID:25741868
- Dsp (desmoplakin): ISO from ClinVar PMID:21606396
- Dysf (dysferlin): ISO from ClinVar PMID:19084402
- Ednra (endothelin receptor type A): ISO from OMIM; ISO PMID:11376172; ISO from ClinVar PMID:25741868
- Ehmt1 (euchromatic histone lysine methyltransferase 1): ISO from ClinVar PMID:25741868
- Eif2b5 (eukaryotic translation initiation factor 2B subunit epsilon): ISO from ClinVar PMID:25989649
- Esr1 (estrogen receptor 1): ISO from OMIM; ISO from CTD PMID:15133719; ISO from ClinVar PMID:25741868
- Fhl5 (four and a half LIM domains 5): ISO from CTD PMID:23793025
- Fos (Fos proto-oncogene, AP-1 transcription factor subunit): treatment, IEP PMID:32522232
- Frmd5 (FERM domain containing 5): ISO from ClinVar PMID:25741868
- Gata2 (GATA binding protein 2): ISO from ClinVar PMID:21670465
- Hnrnpu (heterogeneous nuclear ribonucleoprotein U): ISO from ClinVar PMID:22678713
- Htr1f (5-hydroxytryptamine receptor 1F): ISO from CTD PMID:35115687
- Htr2a (5-hydroxytryptamine receptor 2A): ISO from CTD PMID:12482207
- Htr7 (5-hydroxytryptamine receptor 7): IMP PMID:20236348
- Kcnc1 (potassium voltage-gated channel subfamily C member 1): ISO from ClinVar PMID:25401298
- Kcnd3 (potassium voltage-gated channel subfamily D member 3): ISO from ClinVar PMID:25741868
- Kcnk18 (potassium two pore domain channel subfamily K member 18): ISO from ClinVar PMID:20871611 | susceptibility, ISO from OMIM
- Kcnma1 (potassium calcium-activated channel subfamily M alpha 1): ISO from ClinVar PMID:28492532
- Lrp1 (LDL receptor related protein 1): ISO from CTD PMID:21666692
- Mfn1 (mitofusin 1): IEP PMID:27984195
- mt-Nd1 (NADH dehydrogenase 1, mitochondrial): ISO from ClinVar PMID:15466014
- Mthfr (methylenetetrahydrofolate reductase): susceptibility, ISO PMID:21635773
- Myh3 (myosin heavy chain 3): ISO from ClinVar PMID:16642020
- Myh6 (myosin heavy chain 6): ISO from ClinVar PMID:15998695
- Nexmif (neurite extension and migration factor): ISO from ClinVar PMID:25741868
- Nf1 (neurofibromin 1): ISO from ClinVar PMID:10712197
- Nos3 (nitric oxide synthase 3): ISO PMID:16123422
- Notch3 (notch receptor 3): ISO from ClinVar PMID:20301673
- Nppb (natriuretic peptide B): ISO PMID:22165670
- Pde3a (phosphodiesterase 3A): ISO from ClinVar PMID:25961942
- Pdgfrb (platelet derived growth factor receptor beta): ISO from ClinVar PMID:28492532
- Phactr1 (phosphatase and actin regulator 1): ISO PMID:27066539; ISO PMID:28957430
- Pmm2 (phosphomannomutase 2): ISO from ClinVar PMID:10386614
- Pmpca (peptidase, mitochondrial processing subunit alpha): ISO from ClinVar PMID:26657514
- Ppox (protoporphyrinogen oxidase): ISO from ClinVar PMID:25741868
- Ppp2r5d (protein phosphatase 2, regulatory subunit B', delta): ISO from ClinVar PMID:19344873
- Prdm16 (PR/SET domain 16): ISO from CTD PMID:21666692
- Pycr1 (pyrroline-5-carboxylate reductase 1): ISO from ClinVar PMID:19576563
- Qrich1 (glutamine-rich 1): ISO from ClinVar PMID:25741868
- Reln (reelin): ISO from ClinVar PMID:25741868
- Scn5a (sodium voltage-gated channel alpha subunit 5): ISO from ClinVar PMID:11804990
- Slc25a46 (solute carrier family 25, member 46): ISO from ClinVar PMID:25741868
- Slc2a1 (solute carrier family 2 member 1): ISO from ClinVar PMID:21555602
- Smarcal1 (SNF2 related chromatin remodeling annealing helicase 1): ISO from ClinVar PMID:11799392
- Snip1 (Smad nuclear interacting protein 1): ISO from ClinVar PMID:25741868
- Spop (speckle type BTB/POZ protein): ISO from ClinVar PMID:25741868
- Stim1 (stromal interaction molecule 1): ISO from ClinVar PMID:25741868
- Sugct (succinylCoA:glutarate-CoA transferase): ISO from CTD PMID:23793025
- Tbc1d24 (TBC1 domain family, member 24): ISO from ClinVar PMID:24033266
- Tgfbr2 (transforming growth factor, beta receptor 2): ISO from CTD PMID:16885183
- Tnf (tumor necrosis factor): ISO from ClinVar PMID:25741868 | susceptibility, ISO from OMIM
- Tnfrsf13b (TNF receptor superfamily member 13B): ISO from ClinVar PMID:16007086
- Trpm8 (transient receptor potential cation channel, subfamily M, member 8): ISO from CTD PMID:21666692
- Trpv1 (transient receptor potential cation channel, subfamily V, member 1): ISO PMID:22162417
- Tsc2 (TSC complex subunit 2): ISO from ClinVar PMID:18792920
- Zfyve26 (zinc finger FYVE-type containing 26): ISO from ClinVar PMID:18394578

Genes annotated directly: ISO from ClinVar (9):
- Aff2 (ALF transcription elongation factor 2)
- Ankrd11 (ankyrin repeat domain 11)
- Trrap (transformation/transcription domain-associated protein)
- Cc2d1a (coiled-coil and C2 domain containing 1A)
- Dscam (DS cell adhesion molecule)
- Dyrk1a (dual specificity tyrosine phosphorylation regulated kinase 1A)
- Brwd3 (bromodomain and WD repeat domain containing 3)
- Slc20a2 (solute carrier family 20 member 2)
- Gata3 (GATA binding protein 3)

Shown not to apply (2):
- Maoa (monoamine oxidase A): no association, ISO PMID:15088153
- Calca : no association, ISO PMID:21195698

Further genes annotated to more specific terms (21):
Drd2, Mpped2, Wdr45, Slc25a42, Sdhd, Dbh, Afg2a, Alpk1, S100b, Dguok, Ldlr, Tgfb2, Astn2, Hmox2, Orai1, Mef2d, Scn1a, Tac1, Trpv3, Ighmbp2, Eno2

Identifier: DOID:6364
Synonyms: abdominal migraine; abdominal migraines; acute confusional migraine; acute confusional migraines; cervical migraine syndrome; cervical migraine syndromes
Parent terms: is a Primary Headache Disorders
Child terms with annotated genes: Stormorken syndrome (2); migraine with aura (15); migraine without aura (15); Familial Basilar Migraine (1); Retinal Dystrophy, Optic Nerve Edema, Splenomegaly, Anhidrosis, and Migraine Headache Syndrome (1)
